Organism: Homo sapiens
Source: DGIdb

Targets (13):
- AR (androgen receptor): DTC
- CD80 (CD80 molecule): NCI
- CYP1B1 (cytochrome P450 family 1 subfamily B member 1): NCI
- CYP2D6 (cytochrome P450 family 2 subfamily D member 6 (gene/pseudogene)): PharmGKB
- CYP3A4 (cytochrome P450 family 3 subfamily A member 4): NCI, PharmGKB
- ESR1 (estrogen receptor 1): modulator; ChEMBL, FDA, PharmGKB, TEND, TTD, TdgClinicalTrial
- ESR2 (estrogen receptor 2): modulator; ChEMBL, PharmGKB, TdgClinicalTrial
- GMNN (geminin DNA replication inhibitor): DTC
- HNF4A (hepatocyte nuclear factor 4 alpha): DTC
- KDM4A (lysine demethylase 4A): DTC
- PGR (progesterone receptor): NCI
- PLIN1 (perilipin 1): DTC
- TGFB1 (transforming growth factor beta 1): NCI

Compound: TOREMIFENE
